Organism: Rattus norvegicus
Source: Gene Ontology annotations
Aspect: biological process
Evidence codes: IDA direct assay; IMP mutant phenotype

Genes annotated directly (6):
- Csf2 (colony stimulating factor 2): involved in, IDA PMID:9685678
- Ednra (endothelin receptor type A): involved in, IMP PMID:18787779
- Edn1 (endothelin 1): involved in, IDA PMID:18787779
- Adcyap1 (adenylate cyclase activating polypeptide 1): involved in, IDA PMID:17660849
- Ada (adenosine deaminase): involved in, IMP PMID:19066225
- Cckbr (cholecystokinin B receptor): involved in, IMP PMID:17531331

Further genes annotated to more specific terms (7):
Adora3, Btk, Lyn, Rab44, Slc18a2, Snap23, Ywhaz

GO term: histamine secretion
The regulated release of histamine by a cell or tissue. It is formed by decarboxylation of histidine and it acts through receptors in smooth muscle and in secretory systems.
Identifier: GO:0001821
Parent terms: is a secretion; is a histamine transport
Child terms with annotated genes: histamine secretion involved in inflammatory response (7)
